FAD biosynthetic process (GO:0006747)
Danio rerio, FishEnrichr library GO Biological Process GeneRIF

Set type: genes linked to the term through PubMed papers that mention both

Genes (9):
192346, appa, cry-dash, elovl2, elovl5, maoa, psen1, psenen, pyroxd1
